Organism: Homo sapiens
Source: miEAA, NPInter mature

microRNAs (17):
hsa-miR-130b-3p, hsa-miR-382-5p, hsa-miR-4262, hsa-miR-5590-3p, hsa-miR-301b-3p, hsa-miR-130a-3p, hsa-miR-361-3p, hsa-miR-5195-3p, hsa-miR-181b-3p, hsa-miR-4295, hsa-miR-301a-3p, hsa-miR-103a-2-5p, hsa-miR-454-3p, hsa-miR-142-3p, hsa-miR-543, hsa-miR-3666, hsa-miR-145-3p

microRNA set: CCNYL2
